Organism: Homo sapiens
Source: Enrichr library Achilles fitness
Set type: genes whose shRNA knockdown changes the fitness of a cancer cell line more than in other lines
Resource: http://www.broadinstitute.org/achilles

Fitness increased (280):
UTRN, AKR1B10, AMPD3, DMC1, TTLL4, CHDH, PDP2, GTPBP3, FZD3, STON2, LOC100507079, PREPL, LLPH, SLC30A8, FZD9, KRT19, DUX4L5, LOC729732, CRCP, FAM120A, NUP107, FOXK2, ITGB4, ARHGAP24, EZR,
ITPR3, DUX4L6, ICAM4, C2orf15, IRF6, OC90, HSCB, PABIR3, DUX4, ME2, H1-10, PARP12, IFNK, ADORA2A-AS1, CCDC198, MORC3, EP300, PEX1, ZNF829, XIST, LOC285819, PRG3, CANX, LOC390705, VPS37A,
MNT, ZNF204P, GTPBP1, APPBP2, TAP2, CD47, NKX2-5, MXD3, TUBGCP4, NIN, UTP23, ITGAV, PTCD1, ERCC1, OR2T1, EPCAM, LHX5, ZNF561, GALNS, ALDH3B1, MICOS10, NAT10, POLR3B, FGFR1, ABRAXAS1,
PHF11, SLC6A9, RAB27A, ACCS, NODAL, MRI1, GRM6, CEPT1, ATP1A1, COG2, LOC389834, PRXL2A, FGD5, DUX4L9, DTWD2, ATP1B1, SCARA3, SLC7A2, RBM5, ADORA1, FOXB1, SYT3, ZNF44, ERLIN2, PARVA,
PGF, DUX4L3, LOC283299, TBC1D9B, BTNL3, ATAD3C, PTPN14, BEND2, EPCIP, SPDEF, LIN28A, C1orf167, LOC100131257, TSIX, GAREM2, LRRFIP2, RBM26-AS1, RFPL1S, OXSM, AGBL3, CAMKK2, WNT2B, EDA, NPTN, BTN2A3P,
PHC3, IQCC, CHRNA5, DCAF16, TAS2R5, INE2, BCL2L1, KLHL27, RTL10, GUK1, HACD3, PPP1R12A, PPM1B, WWOX, ZNF787, OTX2, CLDN14, CELSR1, IL10RB, BCL2L10, DUX4L2, IFT27, PPP2R3B, NAA16, PCSK6,
DMRT1, LINC00102, ZG16, TCF20, PTP4A2, TRIM36, L1TD1, SGCB, TP53, SLC16A7, EGFEM1P, NAIP, GNB4, RPP25, MECR, UTP14C, DUX4L8, SOX14, OR3A2, AP3M1, ZNF211, FZD8, PLCD3, IL1R1, PHPT1,
CX3CL1, CWC22, KCNG4, MCMDC2, CCR7, ZNF41, FAM20A, PSMB5, COPE, DNAJB13, YARS2, PMPCB, MCM6, TNPO3, MBD1, SRSF10, RABIF, DHX33, FAM177A1, JADE1, TAS2R45, DNASE1L2, MYF6, PTGS1, CA5B,
SCIN, LRP11, LOC256880, H4C13, TUSC2, ELAVL2, SLX9, ARSD, MSANTD2, LOC100294362, H2AC8, COQ10B, ZFP90, PFAS, CYP2C9, GALNTL5, MAD2L1, LOC100129518, ZRANB2, MYCBP2, PRICKLE4, UBR2, TIPE3, TRIM31, MCOLN2,
ZNF136, ALX4, HLA-DRB1, LOC100506499, INTS3, SCRT1, DLX3, APOM, KIF5A, THBS1, C6orf132, ELMOD1, QPRT, PKD2L2, COX8A, IPO9, ITGA4, GRIA4, LOC440704, ABCC13, RAB43, RUBCN, ETV6, DDX51, RUNDC1,
LRP3, LOC440700, ACTR3, FOXI1, IL18, TCTN1, ZNF137P, IL1B, SFXN2, ARL16, SDS, ARHGAP39, SGSM1, PLCH1, ZHX3, MLC1, MAN1A1, OR2S2, HS6ST3, RNASEH2A, KISS1, WDR82, ZNF571, FOXM1, SEMA3A,
TTPA, HRK, PTGER1, COA8, ADGRD2

Fitness decreased (198):
ACTL6A, AFF1, AP1S2, AP2S1, AP3B1, ATP2A2, ATP6V0C, ATP6V1B2, ATP6V1G2-DDX39B, AURKB, AZIN1, BARHL1, BCHE, BCL2L11, BIRC5, BMPR1A, BRWD1, CASP14, CBFB, CBLL2, CCND3, CDK6, CHAF1A, CHI3L1, CHN2,
CHRNB2, CISH, CLTA, CPA6, CPNE3, CRNN, CSE1L, CTU1, CYP17A1, DDX39B, DHX16, DHX38, DHX9, DMAC2L, DNM1P46, DRD2, EBF1, EHBP1, EIF4A3, EIF6, ERG, EXOSC4, FBXW2, FKBP9P1, FRAT1,
GADD45G, GGT1, GGT2P, GGT3P, GGTLC2, GLP2R, GNA14, GPR143, GPR19, GPX4, H2AZ1, HDAC8, HLA-A, HLA-B, HLA-G, HLA-H, HLA-J, HNF4G, HNRNPA1, HNRNPA1L2, HNRNPA1P10, HNRNPK, HSPA4, HUWE1, IGF1R,
IL2RA, IMPG2, IRF2BP2, IRF4, IRS2, ITGA9, KCNJ15, KISS1R, LEO1, LGI1, LRCH4, MAP3K8, MBOAT7, MDM4, MED1, MED12, MED19, MFNG, MKRN1, MTHFD1, MUL1, MXD4, MYB, NAAA, NHLH2,
NUMA1, NUP155, OGDH, OR1N2, OR7G2, PABPN1, PARP10, PARP8, PCSK4, PDCD1, PDE4DIP, PDIK1L, PDK2, PDPK1, PEDS1, PHLPP1, PIK3R5, PLSCR3, PLXNB2, PNLIPRP1, POLD1, PPP1R3F, PPP3CA, PRCC, PRDM10,
PRDX6, PRPF38B, PRR15L, PSIP1, PSKH2, PSMA2, PSMA7, PSMC4, PSMD2, RAB15, RARS1, RASGEF1C, RBBP4, RBM15, RHPN1, RICTOR, RNF168, RNPS1, ROCK2, RPA3, RPAP1, RPS10, RPS10-NUDT3, RPS6KL1, RYR2,
SACS, SETBP1, SF3B4, SHC4, SLC17A7, SLC5A3, SNRPB, SNRPF, SNTB1, SPATA8, SPR, SPTBN4, SRCAP, SRSF3, SRSF7, STK17A, STRN4, STX19, STX1B, SUB1, SUZ12, TACC3, TAF11, TAL1, TARDBP,
TCF3, TCN2, TFAP4, TFPI, TGFA, TLR4, TMEM256-PLSCR3, TNK2, TOMM40, TPO, TRIM48, TRIM49D2, TRIM53AP, U2SURP, ULBP3, USP7, UVRAG, WDR90, WFDC10B, ZC3H18, ZEB2, ZNF672, ZNF680

Set: RS411-haematopoietic and lymphoid tissue
